Organism: Drosophila melanogaster
Source: Gene Ontology annotations
Aspect: biological process
Evidence codes: IC inferred by curator; IDA direct assay; IEA electronic annotation; TAS traceable author statement

Genes annotated directly (5):
- lovit (loss of visual transmission): involved in, IEA
- Slc45-1 (Solute carrier family 45 member 1): involved in, IEA
- yellow-f (yellow-f): involved in, IC PMID:12164780; TAS PMID:12957543; IDA PMID:34388859; IEA
- yellow-f2 (yellow-f2): involved in, IC PMID:12164780; TAS PMID:12957543; IEA
- yellow-h (yellow-h): involved in, IDA PMID:34388859

GO term: melanin biosynthetic process from tyrosine
The chemical reactions and pathways resulting in the formation of melanin from other compounds, including tyrosine.
Identifier: GO:0006583
Synonyms: melanin anabolism from tyrosine; melanin formation from tyrosine; melanin synthesis from tyrosine
Parent terms: is a melanin biosynthetic process
